Organism: Gallus gallus
Source: Gene Ontology annotations
Aspect: molecular function
Evidence codes: IBA biological aspect of ancestor; IEA electronic annotation; ISS sequence or structural similarity

Genes annotated directly (3):
- NSUN2 (NOP2/Sun RNA methyltransferase family member 2): enables, IEA; IBA; ISS
- NSUN3 (NOP2/Sun RNA methyltransferase family member 3): enables, IBA; IEA
- TRDMT1 (tRNA aspartic acid methyltransferase 1): enables, IBA; IEA

GO term: tRNA (cytidine-N5)-methyltransferase activity
Catalysis of the reaction: a cytidine in tRNA + S-adenosyl-L-methionine = a 5-methylcytidine in tRNA + S-adenosyl-L-homocysteine + H+. This modification can occur on several residues, including cytidine(34), cytidine(40), cytidine(48), and cytidine(49).
Identifier: GO:0016428
Synonyms: tRNA (cytidine-5-)-methyltransferase activity; tRNA (cytosine-5-)-methyltransferase activity
Parent terms: is a tRNA (cytidine) methyltransferase activity
